# mature conventional dendritic cell differentiation (GO:0097029)

Organism: Homo sapiens
Source: miEAA, GO Annotations indirect mature

microRNAs (92):
- hsa-let-7a-5p
- hsa-miR-1-3p
- hsa-miR-106a-5p
- hsa-miR-106b-5p
- hsa-miR-122-5p
- hsa-miR-1224-3p
- hsa-miR-1266-3p
- hsa-miR-1277-5p
- hsa-miR-1304-3p
- hsa-miR-130a-3p
- hsa-miR-130b-3p
- hsa-miR-148b-3p
- hsa-miR-150-5p
- hsa-miR-17-5p
- hsa-miR-186-3p
- hsa-miR-190a-3p
- hsa-miR-199a-5p
- hsa-miR-205-3p
- hsa-miR-20a-5p
- hsa-miR-20b-5p
- hsa-miR-21-5p
- hsa-miR-212-5p
- hsa-miR-22-3p
- hsa-miR-223-5p
- hsa-miR-301a-3p
- hsa-miR-301b-3p
- hsa-miR-302a-3p
- hsa-miR-302b-3p
- hsa-miR-302c-3p
- hsa-miR-302d-3p
- hsa-miR-302e
- hsa-miR-3135b
- hsa-miR-329-3p
- hsa-miR-335-5p
- hsa-miR-362-3p
- hsa-miR-3652
- hsa-miR-3666
- hsa-miR-367-5p
- hsa-miR-372-3p
- hsa-miR-373-3p
- hsa-miR-3941
- hsa-miR-410-3p
- hsa-miR-4295
- hsa-miR-4297
- hsa-miR-4423-5p
- hsa-miR-4430
- hsa-miR-4495
- hsa-miR-454-3p
- hsa-miR-466
- hsa-miR-4672
- hsa-miR-4731-5p
- hsa-miR-4757-5p
- hsa-miR-4763-5p
- hsa-miR-4768-5p
- hsa-miR-483-3p
- hsa-miR-5011-5p
- hsa-miR-504-3p
- hsa-miR-5089-5p
- hsa-miR-511-3p
- hsa-miR-512-3p
- hsa-miR-519d-3p
- hsa-miR-520a-3p
- hsa-miR-520b-3p
- hsa-miR-520c-3p
- hsa-miR-520d-3p
- hsa-miR-520e-3p
- hsa-miR-520g-3p
- hsa-miR-520h
- hsa-miR-526b-3p
- hsa-miR-5581-5p
- hsa-miR-5589-5p
- hsa-miR-603
- hsa-miR-619-5p
- hsa-miR-640
- hsa-miR-6501-5p
- hsa-miR-6506-5p
- hsa-miR-6514-3p
- hsa-miR-6744-3p
- hsa-miR-6747-3p
- hsa-miR-6778-3p
- hsa-miR-6790-3p
- hsa-miR-6813-3p
- hsa-miR-6821-3p
- hsa-miR-6833-3p
- hsa-miR-6873-3p
- hsa-miR-6878-3p
- hsa-miR-6894-3p
- hsa-miR-744-3p
- hsa-miR-8485
- hsa-miR-9-5p
- hsa-miR-93-5p
- hsa-miR-942-5p
